Pathway: BIOCARTA_MEF2D_PATHWAY
Species: Rattus norvegicus
Database: MSigDB C2, Enrichment Map gene sets
Note: members projected from human orthologs

Genes (13):
Cabin1, Capn2, Capns1, Capns2, Hdac1, Hdac2, Mef2d, Nfatc2, Ppp3ca, Ppp3cb, Ppp3cc, Prkca, Prkcb
